Organism: Gallus gallus
Source: Gene Ontology annotations
Aspect: biological process
Evidence codes: IEA electronic annotation; ISS sequence or structural similarity

Genes annotated directly (1):
- CNOT7 (CCR4-NOT transcription complex subunit 7): involved in, ISS; IEA

Genes annotated directly: involved in, IEA (9):
A0A8V0YHR3, AGO2, CNOT1, CPEB3, DHX36, HELZ, TNRC6C, ZFP36L1, ZFP36L2

GO term: positive regulation of nuclear-transcribed mRNA catabolic process, deadenylation-dependent decay
Any process that activates or increases the frequency, rate or extent of nuclear-transcribed mRNA catabolic process, deadenylation-dependent decay.
Identifier: GO:1900153
Synonyms: positive regulation of deadenylation-dependent mRNA decay; positive regulation of mRNA breakdown, deadenylation-dependent decay; positive regulation of mRNA catabolic process, deadenylation-dependent; positive regulation of mRNA catabolic process, deadenylylation-dependent; positive regulation of mRNA catabolism, deadenylation-dependent; positive regulation of mRNA catabolism, deadenylylation-dependent
Parent terms: is a positive regulation of mRNA catabolic process; is a regulation of nuclear-transcribed mRNA catabolic process, deadenylation-dependent decay
Regulates: positively regulates nuclear-transcribed mRNA catabolic process, deadenylation-dependent decay
